11165872-Table2
Homo sapiens, Harmonizome dataset GeneSigDB Published Gene Signatures

Study: PMID:11165872
Link: http://genesigdb.org/genesigdb/signaturedetail.jsp?signatureId=11165872-Table2
Set type: PubMedID
Association: gene-PubMedID associations by PubMedID of publication reporting gene signature
Measurement: association by data aggregation

Genes (11):
- ADAM17 (ADAM metallopeptidase domain 17)
- CCND1 (cyclin D1)
- CDK10 (cyclin dependent kinase 10)
- FGF8 (fibroblast growth factor 8)
- FLT1 (fms related receptor tyrosine kinase 1)
- IGFBP2 (insulin like growth factor binding protein 2)
- IL1B (interleukin 1 beta)
- KRT8 (keratin 8)
- RFC3 (replication factor C subunit 3)
- TNFRSF25 (TNF receptor superfamily member 25)
- TRIP6 (thyroid hormone receptor interactor 6)
